Organism: Mus musculus
Source: Mouse Genome Informatics, Mammalian Phenotype annotations of single-gene genotypes

Genes whose perturbation gives this phenotype (1):
- Whrn (whirlin): Whrn<tm1b(EUCOMM)Wtsi>/Whrn<tm1b(EUCOMM)Wtsi> PMID:27117407

Further genes annotated to more specific terms (1):
Tectb

Phenotype: abnormal cochlear frequency tuning
any anomaly in the frequency resolution of the cochlea, normally determined by the passive mechanical properties of the basilar membrane and active feedback from the outer hair cells which detect and amplify sound-induced basilar membrane motions
Identifier: MP:0006383
Synonyms: abnormal cochlear tuning; abnormal frequency resolution of the cochlea
Parent terms: is a abnormal hearing electrophysiology
Child terms with annotated genes: enhanced cochlear frequency tuning (1)
